regulation of ketone metabolic process
Macaca mulatta, Gene Ontology annotations

Any process that modulates the chemical reactions and pathways involving any of a class of organic compounds that contain the carbonyl group, CO, and in which the carbonyl group is bonded only to carbon atoms. The general formula for a ketone is RCOR, where R and R are alkyl or aryl groups.

Identifier: GO:0010565
Parent terms: is a regulation of metabolic process
Regulates: regulates ketone metabolic process
Child terms with annotated genes: regulation of ketone biosynthetic process (19); regulation of fatty acid metabolic process (72); regulation of aldosterone metabolic process (7); regulation of bile acid biosynthetic process (9); regulation of retinoic acid biosynthetic process (3)
Aspect: biological process
Evidence codes: IEA electronic annotation

Genes annotated directly: involved in, IEA (5):
- PDK2 (pyruvate dehydrogenase kinase 2)
- NCOR2 (nuclear receptor corepressor 2)
- NCOR1 (nuclear receptor corepressor 1)
- PPARA (peroxisome proliferator activated receptor alpha)
- PDK4 (pyruvate dehydrogenase kinase 4)

Further genes annotated to more specific terms (96):
A0A5F7ZRZ2 ABCB11 ABCD1 ABCD2 ACACB ACADVL ADCK2 ADIPOQ AKR1C1 AKT1 AKT2 ANGPTL4 APOA4 APOA5 APOC1 APPL2 BCKDK BGLAP BMP2 BMP5 BMP6 BRCA1 CD74 CLCN2 COP1
CREB1 CYP7A1 DCAF5 DGKQ DKK3 EGR1 EIF6 ELOVL5 ERLIN1 ERLIN2 ETFBKMT FABP3 FABP5 FANCD2OS FGF19 GDF15 GGCX GIP H6PD IL1B INS IRS1 IRS2 KAT2B KIF12
KLHL25 LOC699486 LOC711440 LONP2 LPGAT1 MID1IP1 MLXIPL MLYCD NR1D1 NR1H2 NR1H3 OSGIN1 PDK1 PDK3 PDP1 PDPR PGK1 PIBF1 PLA2G3 PLAA PLIN5 PLPBP PPARD PPARG PPTC7
PRKAG2 PRMT3 PROX1 PTGS2 REST SIRT1 SIRT2 SIRT4 SIRT5 SLC22A13 SLC45A3 SOX9 STAR STARD4 TPK1 TRIB3 TYSND1 UBR4 WDTC1 WNT4 ZNF346
